ADNP2 (ADNP homeobox 2)
Homo sapiens, ChEA3 tissue library, brain

Content: genes co-expressed with the factor in samples of this tissue

Co-expressed genes (300):
IGF2BP1, MIOS, DEK, SEPHS1, C11orf58, RACK1, RPL5, HNRNPC, CYCSP24, SMARCC1, DHX9, TMPO, RPLP0, YBX1, RPL13A, MKI67, H3-3A, HNRNPA1, HNRNPD, KIF14, TMEM97, TYMS, OR10J2P, BECN2, NAP1L1,
RPL10A, RPS25, RP11-91P24.3, LMNB1, RPS3, CSE1L, NPM1, HSPD1, ODC1, SNRPG, H2AC17, MDK, SERBP1, RPL36, PCNA, HMGN1, RPL17-C18orf32, SUMO2, EEF1B2, KHDRBS1, RPL23A, RP11-108F13.2, ADSL, PABPC1, RRM2,
FBXO5, SNRPF, RPL7A, SSRP1, RAN, RPS20P23, RPS19, PRKDC, RPL18A, RPL35A, NONO, TOMM5, H2AC14, H2AC11, RBMX, LEUTX, ANP32B, MRPL51, DRAXIN, PARP1, RPL12, BCCIP, NASP, RPL35, RPS13,
CKS1B, ZNF90, HNRNPF, SPC25, MTND1P2, RPS17, RPL17, RPS23, TEAD2, LAPTM4B, RPL23, RPS20, RP11-403N16.5, NES, EEF1A1, RPS5, CCNA2, PAICS, TGIF2, SNRPB, PHF6, MAPRE1, RP11-302F12.1, TRIM71, H4C5,
HNRNPAB, ZNF20, CENPH, RPL30, TSPAN18, SAE1, EXOSC8, CCT6A, GGT2P, MELK, RPL36A, CDCA7, DHFR, RPSA, IGF2BP3, SDK2, RP5-1155K23.4, H1-2, SNRPD1, UHRF1, WEE1, TCF3, LRR1, TUBGCP3, SKP2,
NACA, RPS18, PRPF40A, XRCC5, RFC3, H3C12, IGDCC3, MND1, VSIG10, CDCA5, AGBL5, RRM1, HMGB3, RPL27, HDAC2, RPL27A, RPL14, IGF2BP2, MCM10, HNRNPA2B1, AC062016.3, BTF3, MAD2L1, RPLP0P2, RP11-510M2.4,
OR11M1P, H2AC20, MAGOH, TRA2B, CENPV, MACROH2A2, JPT2, H2AC18, PDCD5, SUPT16H, SOX1, MYCN, SSB, RP5-831C21.1, G3BP1, SRP9, RPS8, NOP10, NACA4P, IMPDH2, TMEM258, HMGB2, EFNB1, FBL, HELLS,
SF3B3, SEC61B, POU3F2, CLSPN, RPS6, H1-3, RPL37A, GMNN, TET1, RP1-154J13.3, LBR, RPL38, CDC25A, OR5H8, FADS1, IDH1, KIFC1, RPL6, PTMA, PDIA6, MID1, REST, SRSF10, MYBL2, NUCLEOLIN,
CLEC2D, AHCY, H2AZ1, GTF3C6, RPL11, RPL19, HMGB1P5, EIF4A3, TARS1, CRISPLD1, H2AC13, GGTLC3, RPL32, EZH2, DEFB133, RP4-801G22.2, H2BC9, RPL18, CD24, MCM4, SNRPFP4, AP001187.11, USP49, RPL22, E2F5,
BAZ1A, RPL24, HMGN2, H3C2, SSBP1, RPS16, RPL13, H2AC12, PCBP2, LRRC75A, RP11-345J4.5, TMA7, PUDPP1, RP11-234P3.2, EIF3F, RP11-629O19.1, GINS1, RP6-14C6.3, H2BC4, ZWINT, SRSF7, RPS4X, H2AC7, RP11-547M24.1, LSM6,
LHFPL7, KDM1A, MTND4P28, RP11-843B15.3, GAPDHP56, TRDJ3, RP11-691N7.6, BIRC5, CHD7, SALL4, GINS2, E2F3, H4C7, CSHL1, H4C3, CCNG1, NME1, FANCI, NDUFA6, CARHSP1, SNRPC, RPS15A, CENPU, SNRPD3, TRIM24,
POU2F1, RANBP1, AC090958.5, RANP9, JPT1, SLC16A1, MCM3, KRTAP9-9, QTGAL, OR5H5P, CCT5, OR9K2, GLO1, RPL39P6, KRTAP10-13P, GNG5, PAWR, RP11-338I24.1, TICRR, TUBB, RP11-397K18.1, SMC1A, H4C4, KIF11, CECR2
